ethanolamine kinase activity
Candida albicans SC5314, Gene Ontology annotations

Catalysis of the reaction: ATP + ethanolamine = ADP + 2 H+ + phosphoethanolamine.

Identifier: GO:0004305
Parent terms: is a kinase activity; is a phosphotransferase activity, alcohol group as acceptor
Aspect: molecular function
Evidence codes: IBA biological aspect of ancestor

Genes annotated directly (2):
- CAALFM_C701320WA (uncharacterized protein): enables, IBA
- CAALFM_C305300CA (bifunctional choline kinase/ethanolamine kinase): enables, IBA
